N-glycan processing (GO:0006491)
Caenorhabditis elegans, WormEnrichr library GO Biological Process AutoRIF Predicted zscore

Set type: genes predicted for the term from their co-expression with genes already linked to it

Genes (200):
aagr-3, aagr-4, acn-1, acy-3, agef-1, alh-3, anoh-2, apa-2, arrd-25, atgp-1, atrn-1, bicd-1, blmp-1, C06B8.7, C09F9.2, C14B9.2, C18C4.7, C34F6.10, C36B1.9, C44B7.11, C46C2.2, C53C11.5, calu-1, cam-1, cbp-1,
cdh-1, cdh-3, cdh-4, cdh-5, ceh-44, chd-3, chd-7, che-3, clc-8, copa-1, crb-1, cubn-1, cup-4, cyp-42A1, daf-8, ddr-2, dep-1, dex-1, dig-1, din-1, dip-2, dlg-1, dnj-27, dnj-7, dpy-18,
dpy-22, dpy-27, dre-1, dys-1, ebax-1, enpl-1, epg-5, epi-1, esyt-2, F10G8.8, F13D2.1, F14E5.2, F21C10.7, F44E2.4, F46H5.4, F47B7.2, F53B3.5, fasn-1, fbn-1, fln-2, fmi-1, frm-5.1, fut-8, gei-8, git-1,
gogo-1, grdn-1, grh-1, H11E01.3, hecd-1, hex-2, hgap-2, hsp-3, htt-1, hum-6, ift-139, igcm-1, igdb-2, ina-1, jac-1, jmjd-3.1, klc-2, klp-4, lact-5, lam-1, lam-2, lam-3, let-268, lgc-26, lgl-1,
lin-12, lipl-6, lrk-1, lrp-1, lrp-2, ltd-1, magi-1, max-1, mig-15, mig-38, mig-6, mrp-1, mrp-5, mtm-5, mua-3, myrf-2, ncam-1, ncx-3, nid-1, nlr-1, noah-1, noah-2, nra-4, osm-1, pamn-1,
pan-1, pat-2, pat-3, pdi-2, pezo-1, pha-1, phy-2, plx-2, prmn-1, ptp-1, ptp-3, ptr-1, ptrn-1, pxn-2, R03E9.2, R09E10.5, rbc-1, rig-1, rig-4, rml-4, rml-5, rpm-1, rsf-1, sax-3, sax-7,
sdc-3, sec-15, sel-2, slo-1, sma-1, spc-1, sptf-3, sup-37, syd-2, syg-1, syg-2, sym-1, T04B8.5, T19B10.5, T23F2.2, T28C6.7, tag-123, tbc-11, ten-1, tln-1, trpa-1, ttyh-1, uggt-1, unc-112, unc-116,
unc-40, unc-44, unc-6, unc-68, unc-70, unc-73, unc-83, uso-1, vab-1, vab-10, vav-1, ver-3, vps-11, vwa-8, W01C8.5, wdfy-3, wdr-62, Y37A1A.4, Y39G10AR.11, Y43F4A.1, Y57G11C.31, Y64G10A.7, Y75B8A.6, ZC506.1, zoo-1
